Synaptic Membrane (GO:0097060)
Homo sapiens, Enrichr library GO Cellular Component 2026

Set type: genes annotated to a Gene Ontology cellular component
Resource: http://www.geneontology.org/

Genes (44):
- GABRA1 (gamma-aminobutyric acid type A receptor subunit alpha1)
- HIP1R (huntingtin interacting protein 1 related)
- SRPX2 (sushi repeat containing protein X-linked 2)
- NLGN2 (neuroligin 2)
- GPHN (gephyrin)
- PALM (paralemmin)
- NLGN4Y (neuroligin 4 Y-linked)
- GABRG2 (gamma-aminobutyric acid type A receptor subunit gamma2)
- GRIA1 (glutamate ionotropic receptor AMPA type subunit 1)
- ATP2B2 (ATPase plasma membrane Ca2+ transporting 2)
- TMEM240 (transmembrane protein 240)
- DLG1 (discs large MAGUK scaffold protein 1)
- SYDE1 (synapse defective Rho GTPase activating protein 1)
- LRP4 (LDL receptor related protein 4)
- GRIN2A (glutamate ionotropic receptor NMDA type subunit 2A)
- APP (amyloid beta precursor protein)
- GABRA6 (gamma-aminobutyric acid type A receptor subunit alpha6)
- AKAP9 (A-kinase anchoring protein 9)
- DLG4 (discs large MAGUK scaffold protein 4)
- GRIN1 (glutamate ionotropic receptor NMDA type subunit 1)
- ITGA3 (integrin subunit alpha 3)
- PDE2A (phosphodiesterase 2A)
- SHISA6 (shisa family member 6)
- NLGN4X (neuroligin 4 X-linked)
- SYDE2 (synapse defective Rho GTPase homolog 2)
- DAGLA (diacylglycerol lipase alpha)
- LRRTM2 (leucine rich repeat transmembrane neuronal 2)
- GABRB2 (gamma-aminobutyric acid type A receptor subunit beta2)
- SHISA9 (shisa family member 9)
- LRRTM1 (leucine rich repeat transmembrane neuronal 1)
- GRIN2B (glutamate ionotropic receptor NMDA type subunit 2B)
- FLRT3 (fibronectin leucine rich transmembrane protein 3)
- NLGN1 (neuroligin 1)
- GPER1 (G protein-coupled estrogen receptor 1)
- MTMR2 (myotubularin related protein 2)
- SHISA8 (shisa family member 8)
- SYNJ1 (synaptojanin 1)
- ADAM10 (ADAM metallopeptidase domain 10)
- PNOC (prepronociceptin)
- ICAM5 (intercellular adhesion molecule 5)
- SHISA7 (shisa family member 7)
- SLITRK3 (SLIT and NTRK like family member 3)
- GABRB3 (gamma-aminobutyric acid type A receptor subunit beta3)
- RIMS4 (regulating synaptic membrane exocytosis 4)
